Organism: Rattus norvegicus
Source: miEAA, GO Annotations indirect mature

microRNAs (5):
- rno-miR-203a-3p
- rno-miR-150-5p
- rno-let-7d-5p
- rno-miR-29b-3p
- rno-miR-29a-3p

microRNA set: eye photoreceptor cell development (GO:0042462)
